# CDK10

Organism: Homo sapiens
Source: Harmonizome dataset Pathway Commons Protein-Protein Interactions
Set type: interacting protein
Association: protein-protein associations from low-throughput or high-throughput protein-protein interaction data
Measurement: association by data aggregation

cyclin-dependent kinase 10. The protein encoded by this gene belongs to the CDK subfamily of the Ser/Thr protein kinase family. The CDK subfamily members are highly similar to the gene products of S. cerevisiae cdc28, and S. pombe cdc2, and are known to be essential for cell cycle progression. This kinase has been shown to play a role in cellular proliferation and its function is limited to cell cycle G2-M phase. Multiple transcript variants encoding different isoforms have been found for this gene. [provided by RefSeq, May 2009] (NCBI Entrez Gene Database, 8558)

Genes (12):
- AARSD1 (alanyl-tRNA synthetase domain containing 1)
- CDC37 (cell division cycle 37, HSP90 cochaperone)
- ETS2 (ETS proto-oncogene 2, transcription factor)
- HSP90AB1 (heat shock protein 90 alpha family class B member 1)
- MGMT (O-6-methylguanine-DNA methyltransferase)
- NRF1 (nuclear respiratory factor 1)
- NUDCD3 (NudC domain containing 3)
- PIN1 (peptidylprolyl cis/trans isomerase, NIMA-interacting 1)
- RNF115 (ring finger protein 115)
- SEMG2 (semenogelin 2)
- STIP1 (stress induced phosphoprotein 1)
- UBC (ubiquitin C)

Link: http://www.ncbi.nlm.nih.gov/gene/8558
